# Sm-like protein family complex

Organism: Saccharomyces cerevisiae S288C
Source: Gene Ontology annotations
Aspect: cellular component
Evidence codes: IEA electronic annotation

A protein complex containing members of the Like-Sm family of proteins, which includes both the Sm proteins and the Lsm proteins, and which generally form hexameric or heptameric ring structures which bind to RNA. While some of these ring complexes may form independently of RNA, many only form in association with their target RNA. In addition to Lsm-family proteins, many of these complexes contain additional protein members. Members of this family of complexes include the snRNPs which comprise the majority of the spliceosome. Others are involved in the 5' to 3' degradation pathways of mRNAs in the cytoplasm and of unspliced transcripts in the nucleus, as well as other diverse roles.

Genes annotated directly (3):
- LSM3 (U4/U6-U5 snRNP complex subunit LSM3): part of, IEA
- LSM6 (U4/U6-U5 snRNP complex subunit LSM6): part of, IEA
- SMX3 (mRNA splicing protein SMX3): part of, IEA

Further genes annotated to more specific terms (70):
AAR2, BRR1, BRR2, BUD13, BUD31, CUS1, CUS2, DIB1, HSH155, HSH49, IST3, LCP5, LEA1, LIN1, LOT5, LSM1, LSM2, LSM4, LSM5, LSM7, LSM8, LSR1, LUC7, MAK31, MSL1,
MUD1, NAM8, PAT1, PBP2, PML1, PRP11, PRP18, PRP21, PRP24, PRP28, PRP3, PRP31, PRP38, PRP39, PRP4, PRP40, PRP42, PRP6, PRP8, PRP9, RDS3, RSE1, SAD1, SMB1, SMD1,
SMD2, SMD3, SME1, SMX2, SNP1, SNR14, SNR19, SNR6, SNR7-L, SNR7-S, SNU114, SNU13, SNU23, SNU56, SNU66, SNU71, SPP381, URN1, YHC1, YSF3

Identifier: GO:0120114
Parent terms: is a protein-containing complex
Child terms with annotated genes: small nuclear ribonucleoprotein complex (70); pICln-Sm protein complex (5); SMN-Sm protein complex (3); Lsm2-8 complex (1); Lsm1-7-Pat1 complex (8)
